Organism: Homo sapiens
Source: Harmonizome dataset GeneRIF Biological Term Annotations
Set type: biological term
Association: gene-biological term associations from literature-supported statements describing functions of genes
Measurement: association by literature curation

Genes (26):
ABCA12, ABCA3, ABHD5, ANXA2, BFSP2, CASP14, CAV1, CAV2, CAV3, CD209, CLIP1, CRYGB, CYP4F22, CYP4V2, DEFB4A, DMP1, F2RL1, HSF4, NIPAL4, RAC1, SFTPB, STS, TGFBI, TGM1, TGM5,
VPS33B

Gene list: lamellar
